# Advanced Melanoma

Organism: Homo sapiens
Source: Harmonizome dataset DisGeNET Gene-Disease Associations
Set type: disease
Association: gene-disease associations curated from genetic association studies
Measurement: genetic association by data aggregation from genome-wide association and other genetic association studies

Genes (68):
- KIF20A (kinesin family member 20A)
- ARAF (A-Raf proto-oncogene, serine/threonine kinase)
- BRAF (B-Raf proto-oncogene, serine/threonine kinase)
- CSF2 (colony stimulating factor 2)
- MGMT (O-6-methylguanine-DNA methyltransferase)
- IDO1 (indoleamine 2,3-dioxygenase 1)
- TLR4 (toll like receptor 4)
- HLA-DRB1 (major histocompatibility complex, class II, DR beta 1)
- MAP2K1 (mitogen-activated protein kinase kinase 1)
- ZNF35 (zinc finger protein 35)
- IL10 (interleukin 10)
- ZNF654 (zinc finger protein 654)
- RAB8A (RAB8A, member RAS oncogene family)
- CDK16 (cyclin dependent kinase 16)
- RBM45 (RNA binding motif protein 45)
- TNFSF11 (TNF superfamily member 11)
- IL2 (interleukin 2)
- KRAS (KRas proto-oncogene, GTPase)
- IL21 (interleukin 21)
- MMP9 (matrix metallopeptidase 9)
- SCD5 (stearoyl-CoA desaturase 5)
- MET (MET proto-oncogene, receptor tyrosine kinase)
- FCGR3A (Fc gamma receptor IIIa)
- FGF2 (fibroblast growth factor 2)
- NRAS (NRAS proto-oncogene, GTPase)
- VEGFA (vascular endothelial growth factor A)
- CD274 (CD274 molecule)
- EPHB2 (EPH receptor B2)
- KIT (KIT proto-oncogene, receptor tyrosine kinase)
- HAVCR2 (hepatitis A virus cellular receptor 2)
- DDX11 (DEAD/H-box helicase 11)
- MAP2K7 (mitogen-activated protein kinase kinase 7)
- MAPK1 (mitogen-activated protein kinase 1)
- CCN2 (cellular communication network factor 2)
- HLA-G (major histocompatibility complex, class I, G)
- IFNG (interferon gamma)
- ALK (ALK receptor tyrosine kinase)
- ANKRD36B (ankyrin repeat domain 36B)
- TP53 (tumor protein p53)
- CCL17 (C-C motif chemokine ligand 17)
- MARCHF3 (membrane associated ring-CH-type finger 3)
- RICTOR (RPTOR independent companion of MTOR complex 2)
- HPRT1 (hypoxanthine phosphoribosyltransferase 1)
- CXCL5 (C-X-C motif chemokine ligand 5)
- IL24 (interleukin 24)
- EGFR (epidermal growth factor receptor)
- ETFA (electron transfer flavoprotein subunit alpha)
- MMP13 (matrix metallopeptidase 13)
- PIM1 (Pim-1 proto-oncogene, serine/threonine kinase)
- PDE4D (phosphodiesterase 4D)
- IFNA2 (interferon alpha 2)
- EZH2 (enhancer of zeste 2 polycomb repressive complex 2 subunit)
- PTEN (phosphatase and tensin homolog)
- IFNA13 (interferon alpha 13)
- PDCD1 (programmed cell death 1)
- FCGR3B (Fc gamma receptor IIIb)
- IFNA1 (interferon alpha 1)
- ASAH1 (N-acylsphingosine amidohydrolase 1)
- IFNB1 (interferon beta 1)
- SGSM3 (small G protein signaling modulator 3)
- BCL2 (BCL2 apoptosis regulator)
- HLA-DOA (major histocompatibility complex, class II, DO alpha)
- MUC1 (mucin 1, cell surface associated)
- PAEP (progestagen associated endometrial protein)
- CTLA4 (cytotoxic T-lymphocyte associated protein 4)
- SOX9 (SRY-box transcription factor 9)
- IL22 (interleukin 22)
- EPO (erythropoietin)

Link: https://www.disgenet.org/browser/0/1/0/C4727838
